# positive regulation of cell cycle G2/M phase transition

Organism: Dictyostelium discoideum
Source: Gene Ontology annotations
Aspect: biological process
Evidence codes: IEA electronic annotation

Any signaling pathway that activates or increases the activity of a cell cycle cyclin-dependent protein kinase to modulate the switch from G2 phase to M phase of the cell cycle.

Genes annotated directly (1):
- cdc25 (rhodanese-like domain-containing protein): involved in, IEA

Identifier: GO:1902751
Synonyms: up regulation of cell cycle G2/M phase transition; up-regulation of cell cycle G2/M phase transition; upregulation of cell cycle G2/M phase transition
Parent terms: is a positive regulation of cell cycle phase transition; is a regulation of cell cycle G2/M phase transition
Regulates: positively regulates cell cycle G2/M phase transition
Child terms with annotated genes: positive regulation of G2/M transition of mitotic cell cycle (1); positive regulation of G2/MI transition of meiotic cell cycle (1)
